Organism: Homo sapiens
Source: Enrichr library Rummagene transcription factors
Set type: gene sets mined from supplementary tables of open-access papers
Resource: https://rummagene.com/

Genes (10):
ADCY5, ADCY6, B3GNT6, CHAD, CHRM1, CTNNB1, GPR83, IRAG1, PLCB1, SEMA6B

Gene set: PMC3102637-1471-2105-12-99-S2.XLSX-11 Sigpathways In AA P 0 001-Unnamed 10 TEAD1
Study: PMC3102637
